# Negative Regulation of T Cell Mediated Immunity (GO:0002710)

Organism: Homo sapiens
Source: Enrichr library GO Biological Process 2026
Set type: genes annotated to a Gene Ontology biological process
Resource: http://www.geneontology.org/

Genes (23):
- BTLA (B and T lymphocyte associated)
- HFE (homeostatic iron regulator)
- USP5 (ubiquitin specific peptidase 5)
- CD80 (CD80 molecule)
- HLA-F (major histocompatibility complex, class I, F)
- HLA-G (major histocompatibility complex, class I, G)
- LILRB4 (leukocyte immunoglobulin like receptor B4)
- XCL1 (X-C motif chemokine ligand 1)
- UFL1 (UFM1 specific ligase 1)
- LILRB1 (leukocyte immunoglobulin like receptor B1)
- PTPRC (protein tyrosine phosphatase receptor type C)
- AHR (aryl hydrocarbon receptor)
- LAG3 (lymphocyte activating 3)
- IL4I1 (interleukin 4 induced 1)
- CEACAM1 (CEA cell adhesion molecule 1)
- SMAD7 (SMAD family member 7)
- MAPK3 (mitogen-activated protein kinase 3)
- KLRD1 (killer cell lectin like receptor D1)
- KLRC1 (killer cell lectin like receptor C1)
- TNFRSF14 (TNF receptor superfamily member 14)
- CD274 (CD274 molecule)
- FOXP3 (forkhead box P3)
- PDCD1 (programmed cell death 1)
